# abnormal adipose tissue physiology

Organism: Mus musculus
Source: Mouse Genome Informatics, Mammalian Phenotype annotations of single-gene genotypes

any functional anomaly of the connective tissue composed of fat cells enmeshed in areolar tissue

Genes whose perturbation gives this phenotype (22):
- Angptl4 (angiopoietin-like 4): Angptl4<tm1Jig>/Angptl4<tm1Jig> PMID:15505215
- Anxa1 (annexin A1): Anxa1<tm1Rjf>/Anxa1<tm1Rjf> PMID:16835395
- Arhgap5 (Rho GTPase activating protein 5): Arhgap5<tm1Jset>/Arhgap5<tm1Jset> PMID:12705864
- Azgp1 (alpha-2-glycoprotein 1, zinc): Azgp1<tm1.1Sbah>/Azgp1<tm1.1Sbah> PMID:17234189
- C5ar2 (complement component 5a receptor 2): C5ar2<tm1Gdy>/C5ar2<tm1Gdy> PMID:17641279
- Cav1 (caveolin 1, caveolae protein): Cav1<tm1Mls>/Cav1<tm1Mls> PMID:22326219
- Cebpb (CCAAT/enhancer binding protein beta): Cebpb<tm1Vpo>/Cebpb<tm1Vpo> PMID:9916132
- Crhr2 (corticotropin releasing hormone receptor 2): Crhr2<tm1Klee>/Crhr2<tm1Klee> PMID:12746321
- Ehd2 (EH-domain containing 2): Ehd2<tm1.1Cbm>/Ehd2<tm1.1Cbm>
- Eprs1 (glutamyl-prolyl-tRNA synthetase 1): Eprs1<tm1.1Xen>/Eprs1<tm1.1Xen> PMID:28178239
- Esrra (estrogen related receptor, alpha): Esrra<tm1Vgi>/Esrra<tm1Vgi> PMID:14585956
- Ffar3 (free fatty acid receptor 3): Ffar3<tm1Dgen>/Ffar3<tm1Dgen> PMID:20399779
- Foxo1 (forkhead box O1): Foxo1<tm2.1Dac>/Foxo1<tm2.1Dac> PMID:22055502
- Itih5 (inter-alpha-trypsin inhibitor, heavy chain 5): Itih5<tm1Jmba>/Itih5<tm1Jmba> PMID:39198923
- Khdrbs1 (KH domain containing, RNA binding, signal transduction associated 1): Khdrbs1<tm1Rchd>/Khdrbs1<tm1Rchd> PMID:16362077
- Lipe (lipase E, hormone sensitive type): Lipe<tm1Land>/Lipe<tm1Land> PMID:12835327
- Mir30a (microRNA 30a): Mir30a<em1Hars>/Mir30a<em1Hars> PMID:36243005
- Opn3 (opsin 3): Opn3<tm2b(EUCOMM)Wtsi>/Opn3<tm2b(EUCOMM)Wtsi> PMID:31968245
- Plin2 (perilipin 2): Plin2<tm1.1Asg>/Plin2<tm1.1Asg> PMID:23402988
- Ptgs2 (prostaglandin-endoperoxide synthase 2): Ptgs2<tm1Unc>/Ptgs2<+> PMID:11444591
- Tlr5 (toll-like receptor 5): Tlr5<tm1Flv>/Tlr5<tm1Flv> PMID:20203013
- Tsc22d3 (TSC22 domain family, member 3): Tsc22d3<tm1.2Hum>/Y PMID:22556341

Further genes annotated to more specific terms (104):
Pck1 Slc25a48 Rhbdf2 Plin1 Ddit3 Fabp3 Tchp Apmap Plin3 Itprid2 Plin5 Gatm Crtc2 Sat1 Ecscr Fam13a Ptpn11 Ins2 Taf7l Nlrp3 Col5a3 Prkag2 Sesn2 Trip10 Steap4
Cebpa Kdm3a Bscl2 Adig Arhgef11 Abhd6 Fgf21 Akt2 Pik3r1 Tbc1d4 Prdx3 Retnlb Pparg Tlr2 Sugct Ninj2 Ncor2 Bbs12 Acadvl Prkcq Igf2bp2 Trarg1 Akr1b7 Ccny Stra6
Prxl2a Ffar4 Kbtbd2 Serpina3c Ccdc92 Mark2 Prkg1 Npy1r Mcrip2 Sik2 Lpin1 Lepr Cyth3 Nr1d1 Mc4r Scara5 Fabp5 Slc2a4 E2f1 Tnks2 Foxk2 Ank2 Col3a1 Mad2l1bp Appl1
Letmd1 Prkca Coprs Agpat2 Hacd2 Dbi Nr2c2 Ccdc7a Lgals12 Plekhn1 Trp53 Mark3 Ripk1 C2cd5 Cd36 Eif4ebp1 Sorbs1 G0s2 Acot11 Gadd45g Mta2 Foxa3 Aqp7 Oma1 Npffr2
Jmjd8 Osmr Crtc3 Irx3

Identifier: MP:0005666
Parent terms: is a adipose tissue phenotype
Child terms with annotated genes: abnormal adipocyte glucose uptake (41); abnormal white adipose tissue physiology (44); abnormal brown adipose tissue physiology (30); adipose tissue inflammation (18); abnormal beige fat cell physiology (4); abnormal adipose tissue apoptosis (1)
